Organism: Homo sapiens
Source: KEA3, STRING.bind library
Content: physical partners from STRING

Interacting proteins (39):
- ATM (ATM serine/threonine kinase)
- AXIN1 (axin 1)
- CAB39 (calcium binding protein 39)
- CAB39L (calcium binding protein 39 like)
- CAMKK1 (calcium/calmodulin dependent protein kinase kinase 1)
- CAMKK2 (calcium/calmodulin dependent protein kinase kinase 2)
- CDC37 (cell division cycle 37, HSP90 cochaperone)
- CDH1 (cadherin 1)
- CDKN1A (cyclin dependent kinase inhibitor 1A)
- CRTC3 (CREB regulated transcription coactivator 3)
- ESR1 (estrogen receptor 1)
- FLCN (folliculin)
- FYN (FYN proto-oncogene, Src family tyrosine kinase)
- HSP90AA1 (heat shock protein 90 alpha family class A member 1)
- LCP2 (lymphocyte cytosolic protein 2)
- NUAK1 (NUAK family kinase 1)
- NUAK2 (NUAK family kinase 2)
- OXSR1 (oxidative stress responsive kinase 1)
- PRKAB1 (protein kinase AMP-activated non-catalytic subunit beta 1)
- PRKAB2 (protein kinase AMP-activated non-catalytic subunit beta 2)
- PRKAG1 (protein kinase AMP-activated non-catalytic subunit gamma 1)
- PRKAG2 (protein kinase AMP-activated non-catalytic subunit gamma 2)
- PRKAG3 (protein kinase AMP-activated non-catalytic subunit gamma 3)
- PTEN (phosphatase and tensin homolog)
- SIRT1 (sirtuin 1)
- SLC2A10 (solute carrier family 2 member 10)
- SLC2A12 (solute carrier family 2 member 12)
- SLC2A13 (solute carrier family 2 member 13)
- SLC2A6 (solute carrier family 2 member 6)
- SLC2A8 (solute carrier family 2 member 8)
- SMAD4 (SMAD family member 4)
- SP1 (Sp1 transcription factor)
- STK11IP (serine/threonine kinase 11 interacting protein)
- STK39 (serine/threonine kinase 39)
- STRADA (STE20 related adaptor alpha)
- STRADB (STE20 related adaptor beta)
- TP53 (tumor protein p53)
- TPD52 (tumor protein D52)
- WDR6 (WD repeat domain 6)

Kinase: STK11 (serine/threonine kinase 11)
